# Toll Like Receptor 4 (TLR4) Cascade

Organism: Rattus norvegicus
Source: Reactome, Enrichment Map gene sets
Note: members projected from human orthologs

Genes (108):
- Birc3 (baculoviral IAP repeat-containing 3)
- Tank (TRAF family member-associated NFKB activator)
- Nod1 (nucleotide-binding oligomerization domain containing 1)
- Peli3 (pellino E3 ubiquitin protein ligase family member 3)
- Tab1 (TGF-beta activated kinase 1/MAP3K7 binding protein 1)
- Dnm3 (dynamin 3)
- Map2k3 (mitogen activated protein kinase kinase 3)
- Sarm1 (sterile alpha and TIR motif containing 1)
- Nfkbib (NFKB inhibitor beta)
- Ripk2 (receptor-interacting serine-threonine kinase 2)
- Traf6 (TNF receptor associated factor 6)
- Irf7 (interferon regulatory factor 7)
- Irak2 (interleukin-1 receptor-associated kinase 2)
- Hmgb1l1 (high mobility group box 1 like 1)
- Traf2 (Tnf receptor-associated factor 2)
- Mapk3 (mitogen activated protein kinase 3)
- Rps27a (ribosomal protein S27a)
- Map2k6 (mitogen-activated protein kinase kinase 6)
- Ticam2 (TIR domain containing adaptor molecule 2)
- Fos (Fos proto-oncogene, AP-1 transcription factor subunit)
- Mapk1 (mitogen activated protein kinase 1)
- Irak1 (interleukin-1 receptor-associated kinase 1)
- Ptpn11 (protein tyrosine phosphatase, non-receptor type 11)
- Casp8 (caspase 8)
- Optn (optineurin)
- Traf3 (Tnf receptor-associated factor 3)
- Ticam1 (TIR domain containing adaptor molecule 1)
- Tab3 (TGF-beta activated kinase 1 (MAP3K7) binding protein 3)
- Ube2v1l1 (ubiquitin conjugating enzyme E2 V1 like 1)
- Tlr4 (toll-like receptor 4)
- Rps6ka1 (ribosomal protein S6 kinase A1)
- Ppp2ca (protein phosphatase 2 catalytic subunit alpha)
- Peli1 (pellino E3 ubiquitin protein ligase 1)
- Cd180 (CD180 molecule)
- Ly96 (lymphocyte antigen 96)
- Mapkapk2 (MAPK activated protein kinase 2)
- Ubc (ubiquitin C)
- Jun (Jun proto-oncogene, AP-1 transcription factor subunit)
- Rps6ka2 (ribosomal protein S6 kinase A2)
- Irf3 (interferon regulatory factor 3)
- Mapkapk3 (MAPK activated protein kinase 3)
- Atf1 (activating transcription factor 1)
- Ube2d3 (ubiquitin-conjugating enzyme E2D 3)
- Nod2 (nucleotide-binding oligomerization domain containing 2)
- Fadd (Fas associated via death domain)
- Dnm1 (dynamin 1)
- Nkiras2 (NFKB inhibitor interacting Ras-like 2)
- Rps6ka3 (ribosomal protein S6 kinase A3)
- Nlrc5 (NLR family, CARD domain containing 5)
- Mapk8 (mitogen-activated protein kinase 8)
- Lrrc14 (leucine rich repeat containing 14)
- Ppp2r1a (protein phosphatase 2 scaffold subunit A alpha)
- Chuk (component of inhibitor of nuclear factor kappa B kinase complex)
- Dusp7 (dual specificity phosphatase 7)
- Ppp2r5d (protein phosphatase 2, regulatory subunit B', delta)
- Ager (advanced glycosylation end product-specific receptor)
- Map3k1 (mitogen-activated protein kinase kinase kinase 1)
- Peli2 (pellino E3 ubiquitin protein ligase family member 2)
- Ly86 (lymphocyte antigen 86)
- Map2k7 (mitogen activated protein kinase kinase 7)
- Ubbl1 (ubiquitin B like 1)
- App (amyloid beta precursor protein)
- Ubb (ubiquitin B)
- Ube2d2 (ubiquitin-conjugating enzyme E2D 2)
- Tirap (TIR domain containing adaptor protein)
- Ppp2cb (protein phosphatase 2 catalytic subunit beta)
- Ecsit (ECSIT signaling integrator)
- Nfkbia (NFKB inhibitor alpha)
- Dusp6 (dual specificity phosphatase 6)
- Map2k4 (mitogen activated protein kinase kinase 4)
- Rela (RELA proto-oncogene, NF-kB subunit)
- Tbk1 (TANK-binding kinase 1)
- Usp14 (ubiquitin specific peptidase 14)
- Plcg2 (phospholipase C, gamma 2)
- Dusp3 (dual specificity phosphatase 3)
- Usp18 (ubiquitin specific peptidase 18)
- Birc2 (baculoviral IAP repeat-containing 2)
- Ripk3 (receptor-interacting serine-threonine kinase 3)
- Cd14 (CD14 molecule)
- Map3k7 (mitogen activated protein kinase kinase kinase 7)
- Nfkb2 (nuclear factor kappa B subunit 2)
- Dnm2 (dynamin 2)
- Mapk7 (mitogen-activated protein kinase 7)
- Ppp2r1b (protein phosphatase 2 scaffold subunit A beta)
- N4bp1 (Nedd4 binding protein 1)
- Atf2 (activating transcription factor 2)
- Lbp (lipopolysaccharide binding protein)
- Ube2d1 (ubiquitin-conjugating enzyme E2D 1)
- Tab2 (TGF-beta activated kinase 1/MAP3K7 binding protein 2)
- Nlrx1 (NLR family member X1)
- Dusp4 (dual specificity phosphatase 4)
- Mapk9 (mitogen-activated protein kinase 9)
- Ikbke (inhibitor of nuclear factor kappa B kinase subunit epsilon)
- Nkiras1 (NFKB inhibitor interacting Ras-like 1)
- Hmgb1l2 (high mobility group box 1 like 2)
- Mapk14 (mitogen activated protein kinase 14)
- Bpi (bactericidal/permeability-increasing protein)
- Ikbkb (inhibitor of nuclear factor kappa B kinase subunit beta)
- Vrk3 (VRK serine/threonine kinase 3)
- Ripk1 (receptor interacting serine/threonine kinase 1)
- Ptpn4 (protein tyrosine phosphatase, non-receptor type 4)
- S100b (S100 calcium binding protein B)
- Rps6ka5 (ribosomal protein S6 kinase A5)
- LOC134483981 (high mobility group protein B1-like)
- Hmgb1 (high mobility group box 1)
- Mapk10 (mitogen activated protein kinase 10)
- Mapk11 (mitogen-activated protein kinase 11)
- Ikbkg (inhibitor of nuclear factor kappa B kinase regulatory subunit gamma)

Identifier: 10184549
